cholesterol-protein transferase activity (GO:0140853)
Homo sapiens, miEAA, GO Annotations indirect mature

microRNAs (41):
- hsa-miR-1224-5p
- hsa-miR-1292-3p
- hsa-miR-1471
- hsa-miR-147a
- hsa-miR-1913
- hsa-miR-223-5p
- hsa-miR-297
- hsa-miR-3150b-3p
- hsa-miR-3191-5p
- hsa-miR-324-3p
- hsa-miR-326
- hsa-miR-330-5p
- hsa-miR-335-5p
- hsa-miR-378j
- hsa-miR-3915
- hsa-miR-431-5p
- hsa-miR-4313
- hsa-miR-4433b-3p
- hsa-miR-4689
- hsa-miR-4711-3p
- hsa-miR-4764-5p
- hsa-miR-4781-3p
- hsa-miR-4782-5p
- hsa-miR-4784
- hsa-miR-518c-5p
- hsa-miR-526b-5p
- hsa-miR-548az-5p
- hsa-miR-548t-5p
- hsa-miR-567
- hsa-miR-5706
- hsa-miR-593-3p
- hsa-miR-595
- hsa-miR-6764-3p
- hsa-miR-6818-5p
- hsa-miR-6824-3p
- hsa-miR-6839-5p
- hsa-miR-6858-5p
- hsa-miR-6867-5p
- hsa-miR-6882-3p
- hsa-miR-6887-3p
- hsa-miR-7108-3p
